# organic hydroxy compound biosynthetic process (GO:1901617)

Organism: Saccharomyces cerevisiae
Source: YeastEnrichr library GO Biological Process 2018
Set type: genes annotated to a Gene Ontology biological process

Genes (24):
BUD16, BUD17, CYB5, DLD3, ERG1, ERG11, ERG24, ERG25, ERG3, ERG4, HMG1, HMG2, MVD1, NSG1, NSG2, PDR16, PDR17, RKI1, SNO1, SNO2, SNO3, SNZ1, SNZ2, SNZ3
